intraciliary transport particle A
Homo sapiens, Gene Ontology annotations

The smaller subcomplex of the intraciliary transport particle; characterized complexes have molecular weights of 710-760 kDa.

Identifier: GO:0030991
Synonyms: intraflagellar transport complex A; intraflagellar transport particle A
Parent terms: is a protein-containing complex; part of intraciliary transport particle
Aspect: cellular component
Evidence codes: IBA biological aspect of ancestor; IDA direct assay; IEA electronic annotation; IPI physical interaction

Genes annotated directly (23):
- IFT122 (intraflagellar transport 122): part of, IDA PMID:20889716; IPI PMID:27173435; IDA PMID:27932497; IDA PMID:29220510; 4 more
- IFT140 (intraflagellar transport 140): part of, IDA PMID:20889716; IPI PMID:27173435; IDA PMID:27932497; IDA PMID:36775821; 2 more
- IFT172 (intraflagellar transport 172): part of, IDA PMID:26980730
- IFT20 (intraflagellar transport 20): part of, IDA PMID:26980730
- IFT22 (intraflagellar transport 22): part of, IDA PMID:26980730
- IFT25 (intraflagellar transport 25): part of, IDA PMID:26980730
- IFT27 (intraflagellar transport 27): part of, IDA PMID:26980730
- IFT38 (intraflagellar transport 38): part of, IEA
- IFT43 (intraflagellar transport 43): part of, IDA PMID:20889716; IPI PMID:27173435; IDA PMID:27932497; IEA; 1 more
- IFT46 (intraflagellar transport 46): part of, IDA PMID:26980730
- IFT52 (intraflagellar transport 52): part of, IDA PMID:26980730
- IFT54 (intraflagellar transport 54): part of, IDA PMID:26980730
- IFT56 (intraflagellar transport 56): part of, IDA PMID:26980730
- IFT57 (intraflagellar transport 57): part of, IDA PMID:26980730
- IFT70B (intraflagellar transport 70B): part of, IDA PMID:26980730
- IFT74 (intraflagellar transport 74): part of, IDA PMID:26980730
- IFT80 (intraflagellar transport 80): part of, IDA PMID:26980730
- IFT81 (intraflagellar transport 81): part of, IDA PMID:26980730
- IFT88 (intraflagellar transport 88): part of, IDA PMID:26980730
- TTC21A (tetratricopeptide repeat domain 21A): part of, IBA
- TTC21B (tetratricopeptide repeat domain 21B): part of, IDA PMID:20889716; IPI PMID:27173435; IDA PMID:27932497; IBA; 1 more
- WDR19 (WD repeat domain 19): part of, IDA PMID:20889716; IPI PMID:27173435; IDA PMID:27932497; IDA PMID:36775821; 2 more
- WDR35 (WD repeat domain 35): part of, IDA PMID:20889716; IPI PMID:27173435; IDA PMID:27932497; IDA PMID:36775821; 2 more
